Organism: Homo sapiens
Source: Enrichr library ARCHS4 IDG Coexp
Set type: genes whose expression correlates most with the named gene across public RNA-seq samples
Resource: http://amp.pharm.mssm.edu/archs4

Genes (299):
ADAD1, GDF9, ZNF618, TUBB8P8, ZHX3, PAXIP1, STAG3, NLRP8, RADIL, PRR15, RP11-382M14.1, CNBD1, TNFSF12-TNFSF13, CCDC25, ADD3, SOCS7, GOLGA2P8, ABTB2, ABCC6P1, CDK7, ZP1, LDHAL6A, SKOR1, DDX4, LYAR,
IGSF10, NLRP11, MOS, BOD1, C5orf47, ZP3, UHRF1, CCNP, PCDH11X, TAX1BP1, TRIM77, SLC38A8, UBE2Q2, IL17B, ZC3H18, ZAR1L, CCZ1B, CCDC15, TUBB8, CUL5, ESCO2, C11orf40, TUBA1C, UCMA, CLEC10A,
KHDC3L, PAIP1, SIN3A, ZNF840P, OOSP1, FAM13A, JARID2, TUBA4B, PROSER1, TGM7, NLRP14, SPDL1, GGACT, RP11-723O4.6, PDCL3, NAA11, TPRXL, IQUB, FAM228A, ANKRD37, ZIM2, DCP1A, PARP12, OR8G5, SLC4A7,
RNF111, PTTG1, TUBB8P11, KLF11, PCNA, CCZ1, TFAP2D, UNKL, KCTD5, ZC2HC1B, EZHIP, RP11-748H22.1, EMX1, MEIKIN, MIXL1, GPHA2, C19orf67, TOPAZ1, BAIAP2, DPPA3P2, MELK, PPRC1, TCL1A, GNAT2, MIS18A,
DNAI7, AURKC, HAP1, HPF1, NLRP2, TUBBP5, ARMC2, TUBB8P7, FBXW12, KCNK9, PIWIL3, GTF2A1L, LRRC37A12P, SUGCT, SASS6, LRRC17, TET3, RIIAD1, H1-8, LIMA1, UNC13C, KDM1B, TUBB8P10, BTG4, HABP2,
CNOT11, RBM46, SUPT20HL2, NANOS1, SOX30, NPC1, CCNB3, CH507-42P11.2, ASS1P11, GABRR3, PPP1R13B, DPPA5, TMEM252, TTLL4, MICAL2, TECTA, PCP4L1, CPSF4L, CIRSR, ZP4, USP35, TMEM131L, FKBP6, HENMT1, DLGAP5,
SLC35G1, BMP6, SYCP2, H1-1, PRDM10, DCDC2, OTX2, NLRP4, PCBP1, AC010091.1, TP53TG3C, IPO8, PHEX, DCDC2C, ASTL, MYLIP, SOHLH2, BMP15, RP11-529J17.3, SH2D4B, PLEK2, CFAP96, PABPN1L, RASL11A, GNA14,
OOSP2, RP3-468K18.7, PHF8, NLRP13, TIAM1, TICRR, TACC3, MTMR3, PPFIA1, GAB1, CCDC6, RP11-215A19.2, ACVR1B, TDRD6, GPR39, BAZ1A, AMBRA1, RNF34, DOP1A, DPPA3, MKRN6P, TUBB8P6, HIPK4, ZP2, ZNF215,
PPP1R3D, ABCB4, ARB2BP, DDX43, OOEP, USP2, KIF4A, MAP2K1, ZBTB49, CCDC27, TAF3, ALG1L15P, AURKA, RP1-253B10.1, HSF2BP, IWS1, PDE6C, HIC2, DEPDC7, REC114, TLE6, SAXO1, ENTREP1, PCGF1, GNA11,
COX4I2, EIF4ENIF1, TAFA4, NLRP5, GEMIN5, GPR37, PARL, SOX15, RBMX2, CFAP58, RIOK1, DMRTB1, MAEL, ZSWIM3, SLC6A5, SVOPL, PDE8B, HNRNPA1P8, DRC11, DDX10, TENT4A, RNF38, ACTL8, PKD1L3, SPATA2,
RP3-454G6.2, EIF4E1B, RP11-638I8.1, NPM2, OFD1, CARMIL1, MYO1H, TULP3, B3GNT2, SLC5A11, GYG1, CLK3P2, PRELID2, CLOCK, KMT2C, CHEK1, FAM220A, SKP2, PNLDC1, GRB7, RP11-341D18.2, TUBB8B, BRPF1, MSRA, TUBB7P,
C4orf50, TDRD1, SH2D4A, CMTM4, SYTL3, EBLN1, TUBB8P9, ZNF155, CCDC73, ACCSL, BCL2L10, CRYBG1, ESRP1, NCAPD2P1, NLRP9, ZAR1, DNMT1, ALOXE3, CHAF1A, TRPC7, FAM222B, PRKAR2A, PADI6, SPDYC

Gene set: WEE2 IDG kinase ARCHS4 coexpression
